Organism: Rattus norvegicus
Source: miEAA, GO Annotations indirect mature

microRNAs (1):
- rno-miR-7a-5p

microRNA set: delta24(24-1) sterol reductase activity (GO:0000246)
